CTCF
Homo sapiens, Enrichr library huMAP

Set type: proteins that physically interact with the named protein or belong to its complex
Resource: http://proteincomplexes.org/

Genes (59):
- BRIX1 (biogenesis of ribosomes BRX1)
- CCDC137 (coiled-coil domain containing 137)
- CHLSN (cholesin)
- DDX21 (DExD-box helicase 21)
- DDX24 (DEAD-box helicase 24)
- DDX27 (DEAD-box helicase 27)
- DDX31 (DEAD-box helicase 31)
- DHX30 (DExH-box helicase 30)
- DKC1 (dyskerin pseudouridine synthase 1)
- EBNA1BP2 (EBNA1 binding protein 2)
- FTSJ3 (FtsJ RNA 2'-O-methyltransferase 3)
- GAR1 (GAR1 ribonucleoprotein)
- GLYR1 (glyoxylate reductase 1 homolog)
- GNL2 (G protein nucleolar 2)
- GNL3 (G protein nucleolar 3)
- GTPBP4 (GTP binding protein 4)
- GZF1 (GDNF inducible zinc finger protein 1)
- H1-0 (H1.0 linker histone)
- HP1BP3 (heterochromatin protein 1 binding protein 3)
- KNOP1 (lysine rich nucleolar protein 1)
- KRI1 (KRI1 homolog)
- LARP1 (La ribonucleoprotein 1, translational regulator)
- LARP7 (La ribonucleoprotein 7, transcriptional regulator)
- LIN28B (lin-28 RNA binding posttranscriptional regulator B)
- LYAR (Ly1 antibody reactive)
- MYBBP1A (MYB binding protein 1a)
- NIP7 (nucleolar pre-rRNA processing protein NIP7)
- NKRF (NFKB repressing factor)
- NOC3L (NOC3 like DNA replication regulator)
- NOL12 (nucleolar protein 12)
- NOP16 (NOP16 nucleolar protein)
- NOP2 (NOP2 nucleolar protein)
- NOP53 (NOP53 ribosome biogenesis factor)
- NSD2 (nuclear receptor binding SET domain protein 2)
- POP1 (POP1 ribonuclease P/MRP subunit)
- PPAN (peter pan homolog)
- PURA (purine rich element binding protein A)
- RBM28 (RNA binding motif protein 28)
- RBM34 (RNA binding motif protein 34)
- REXO4 (RNA exonuclease 4)
- RPF2 (ribosome production factor 2 homolog)
- RPL15 (ribosomal protein L15)
- RPL26 (ribosomal protein L26)
- RPL26L1 (ribosomal protein L26 like 1)
- RPS13 (ribosomal protein S13)
- RPS24 (ribosomal protein S24)
- RRP9 (ribosomal RNA processing 9, U3 small nucleolar RNA binding protein)
- RRS1 (regulator of ribosome synthesis 1)
- RSL1D1 (ribosomal L1 domain containing 1)
- STAU1 (staufen double-stranded RNA binding protein 1)
- SURF6 (surfeit 6)
- TENT4B (terminal nucleotidyltransferase 4B)
- TTF1 (transcription termination factor 1)
- XRN2 (5'-3' exoribonuclease 2)
- ZBTB11 (zinc finger and BTB domain containing 11)
- ZC3HAV1 (zinc finger CCCH-type containing, antiviral 1)
- ZNF22 (zinc finger protein 22)
- ZNF512 (zinc finger protein 512)
- ZNF771 (zinc finger protein 771)
